Organism: Macaca mulatta
Source: Gene Ontology annotations
Aspect: biological process
Further genes annotated only to more specific terms: 710
Evidence codes: IBA biological aspect of ancestor; IEA electronic annotation; ISS sequence or structural similarity

Genes annotated directly (2):
- SPOCK1 (SPARC (osteonectin), cwcv and kazal like domains proteoglycan 1): involved in, ISS
- WDR62 (WD repeat domain 62): involved in, IBA; IEA

Genes annotated directly: involved in, IEA (31):
ASCL1, CACHD1, CDK5RAP2, CFH, CHAC1, CLN5, DCHS1, EPHB1, ERCC6, FAT4, FTSJ1, KAT5, KAT8, LEMD2, MARCKS, MESP1, NAV1, NAV2, NAV3, NTN5, PCSK9, PGBD1, ROGDI, SIX1, SLC1A1,
TBX2, TUBA4A, VXN, WNT1, WNT3A, WNT5A

Genes annotated directly: involved in, IBA (37):
- FGF2 (fibroblast growth factor 2)
- FGF19 (fibroblast growth factor 19)
- H9H2Q7
- BTBD6 (BTB domain containing 6)
- FGF18 (fibroblast growth factor 18)
- FGF10 (fibroblast growth factor 10)
- FGF3 (fibroblast growth factor 3)
- FGF23 (fibroblast growth factor 23)
- FGF4 (fibroblast growth factor 4)
- TACC3 (transforming acidic coiled-coil containing protein 3)
- FGF5 (fibroblast growth factor 5)
- FGF22 (fibroblast growth factor 22)
- LPAR1 (lysophosphatidic acid receptor 1)
- TACC2 (transforming acidic coiled-coil containing protein 2)
- FGF9 (fibroblast growth factor 9)
- TRAK1 (trafficking kinesin protein 1)
- TACC1 (transforming acidic coiled-coil containing protein 1)
- FGF6 (fibroblast growth factor 6)
- FGF11 (fibroblast growth factor 11)
- FGF7 (fibroblast growth factor 7)
- FGF13 (fibroblast growth factor 13)
- FGF16 (fibroblast growth factor 16)
- TRAK2 (trafficking kinesin protein 2)
- CXCR4 (C-X-C motif chemokine receptor 4)
- FGF20 (fibroblast growth factor 20)
- FGF12 (fibroblast growth factor 12)
- BTBD3 (BTB domain containing 3)
- PRDM12 (PR/SET domain 12)
- HTT (huntingtin)
- A0A5F7ZAB3
- FGF14 (fibroblast growth factor 14)
- FGF8 (fibroblast growth factor 8)
- BTBD1 (BTB domain containing 1)
- FGF21 (fibroblast growth factor 21)
- DAGLB (diacylglycerol lipase beta)
- DAGLA (diacylglycerol lipase alpha)
- FGF1 (fibroblast growth factor 1)

GO term: neurogenesis
Generation of cells within the nervous system.
Identifier: GO:0022008
Synonyms: nervous system cell generation
Parent terms: is a cell differentiation; part of nervous system development
Child terms with annotated genes: gliogenesis (107); generation of neurons (665)
